# ABpraapp

Organism: Caenorhabditis elegans
Source: Alliance of Genome Resources curated wild-type expression

embryonic cell

Genes expressed here (5):
- egl-18 (Putative transcription factor egl-18): (Nematoda Life Stage, in situ reporter) PMID:11532911
- elt-6 (Transcription factor elt-6): (Nematoda Life Stage, in situ reporter) PMID:11532911
- hlh-2 (Helix-loop-helix protein hlh-2): (Nematoda Life Stage, immunohistochemistry) PMID:9187144
- pes-1 (Forkhead box protein pes-1): (Nematoda Life Stage, in situ reporter) PMID:8162851
- ten-1 (EGF-like domain-containing protein;Teneurin-1;Tox-GHH domain-containing protein): (Nematoda Life Stage, in situ reporter) PMID:15936327

Identifier: WBbt:0006335
Parent terms: is a embryonic cell
